PFOCR Pathways 2023
Organism: Homo sapiens
Source: Enrichr
Each entry lists genes read from a pathway figure of a published paper.

## PMC4589110 F4
Genes: MSRA, DTNB, PRX, TXNIP, PTEN

## PMC4589430 F2
Genes: CD163, STAT3, CD14, CD68, CD33

## PMC6883191 F2
Genes: STAT1, TRAF6, IFNG, LBP, LY96, CD14, TLR4

## PMC4590592 F8
Genes: P2RY6, CSF1, ULK1, PLCG2, PRKAA1, PLCB3, CAMKK2

## PMC4590606 F13
Genes: RPTOR, THRB, ULK1, SQSTM1, MTOR, PRKAA1, CAMKK2, FOXO1

## PMC7830527 F3
Genes: UNK, ANGPT2, ADORA2A, CD38, IGF2, HIF1A, IGF1R

## PMC4591212 F1
Genes: GNG2, GNG11, LIMK2, BAX, GNAI1

## PMC4591923 F1
Genes: KDR, TGFA, GRB2, MTOR, EGFR

## PMC4591954 F1
Genes: GSK3B, APC, TNKS, AXIN2, LGR5, CD44

## PMC7702235 F2
Genes: SNAP25, GSK3B, CDK5, SYT1, VAMP2, SCN2A, BACE1

## PMC4592906 F2
Genes: CYLD, TRADD, FADD, TNF, MLKL

## PMC3666381 F2
Genes: PIGQ, GLDC, TPI1, GAPDH-PS15, GAPDH, GPI, GCAT

## PMC4593375 F1
Genes: PTEN, MET, GRB2, MTOR, EGFR

## PMC4594188 F1C
Genes: SP100, MYC, REL, DEFA1, PITX2

## PMC2655379 F8
Genes: IRS1, AKT1, PDK4, PDC, FOXO1

## PMC4800317 F6
Genes: CD40, LTBR, LTB, TRAF3, TRAF2, RELB

## PMC4595346 F3
Genes: SMAD3, GDF11, SMAD2, GSK3B, SMAD4, IGF1, SMAD7, ALK

## PMC6433121 F4
Genes: TPI1, GPD1, EMP3, ENO3, FBP1

## PMC4598091 F1
Genes: CCNA1, DAP, SYK, PTEN, HOPX

## PMC4598198 F2
Genes: EGR1, NAB1, MPO, TNF, MTOR

## PMC4212313 F1
Genes: LYN, SYK, BTK, PLCG2, FYN

## PMC4598795 F6
Genes: NDUFB5, SDHAF2, NDUFB3, NDUFA1, NDUFS1

## PMC5967641 F1
Genes: NNMT, NMNAT2, NAMPT, NMNAT1, NRK, CD38, NMNAT3

## PMC4600508 F2
Genes: RIPK3, TRADD, FADD, TNF, MLKL, BID

## PMC4600536 F3
Genes: JUN, BAD, FOS, IGF1, GRB2, MTOR

## PMC4600855 F1
Genes: YY1, CASP8, CASP9, FAS, CASP3, FADD, BID

## PMC4600855 F2
Genes: CASP8, SHARPIN, TRADD, FADD, TRAF2

## PMC7189493 F7
Genes: PLN, BCR, CAV3, CD33, MCU

## PMC4601220 F1
Genes: AGO2, AGO3, DICER1, DROSHA, AGO1, RAN

## PMC4601263 F5
Genes: CLN3, UGT8, CERS6, UGT8A, SMPD1, DEGS2, CERS2

## PMC4603304 F5
Genes: TBP, SELPLG, RIPK1, NFKBIE, CRYAA, C3

## PMC3310197 F7
Genes: UVRAG, ATG3, LAMP2, ATG10, ATG7, MTOR, ATG12

## PMC7082880 F5
Genes: RNF43, ZNRF3, WNT5A, LRP6, LRP5, PTK7, LGR5

## PMC4604749 F4
Genes: APCS, DDA1, HNRNPK, RHEB, NUCLEOLIN, TSC1

## PMC4605443 F1
Genes: TEC, SRC, GSK3B, SYK, CARD9, GRB2, TREM2, SOS1

## PMC4605443 F2
Genes: TEC, MYD88, DOK3, SYK, GRB2, TREM2

## PMC4606066 F1
Genes: IGF2R, GSK3B, IRS1, IRS2, IGF1, MTOR

## PMC5599801 F1
Genes: NNMT, QPRT, PARP1, NRK, NAPRT, ACMSD, CD38

## PMC4606863 F1
Genes: TBXAS1, TRPA1, LTB, LTA4H, TRPV1, LTC4S, PGF

## PMC3891875 F1
Genes: APC, LRP6, LRP5, NLK, RUNX2

